GO term: VEGF-activated neuropilin signaling pathway
Species: Gallus gallus
Database: Gene Ontology annotations
Description: The series of molecular signals initiated by vascular endothelial growth factor (VEGF) binding to a neuropilin protein on the surface of a target cell, and ending with the regulation of a downstream cellular process, e.g. transcription.
Identifier: GO:0038190
Synonyms: vascular endothelial growth factor-activated neuropilin signaling pathway; VEGF-Npn-1 signaling
Parent terms: is a vascular endothelial growth factor signaling pathway; is a neuropilin signaling pathway
Aspect: biological process
Evidence codes: IEA electronic annotation

Genes annotated directly (1):
- NRP1 (neuropilin 1): involved in, IEA
